# amino-acid dehydrogenase [NAD(P)+] activity

Organism: Pseudomonas aeruginosa PAO1
Source: Gene Ontology annotations
Aspect: molecular function
Evidence codes: IEA electronic annotation

Catalysis of the reaction: an L-alpha-amino acid +NAD(P)+ + H2O = a 2-oxocarboxylate + NH4+ + NAD(P)H + H+.

Genes annotated directly (2):
- dauB (NAD(P)H-dependent anabolic L-arginine dehydrogenase DauB): enables, IEA
- ldh (leucine dehydrogenase): enables, IEA

Further genes annotated to more specific terms (3):
- gdhA (glutamate dehydrogenase)
- gdhB (NAD-specific glutamate dehydrogenase)
- PA3505 (L-aspartate dehydrogenase)

Identifier: GO:0050018
Parent terms: is a oxidoreductase activity, acting on the CH-NH2 group of donors, NAD or NADP as acceptor
Child terms with annotated genes: L-glutamate dehydrogenase [NAD(P)+] activity (2); L-aspartate dehydrogenase [NAD(P)+] activity (1)
